PGBD3 (Homo sapiens): relations recorded in MSigDB transcription factor motif sets

PGBD3 has its expression controlled by CDX2; FOXA2; MEF2A; PDX1; POU2F1; POU3F2; TP53.